Organism: Saccharomyces cerevisiae S288C
Source: Gene Ontology annotations
Aspect: biological process
Evidence codes: IBA biological aspect of ancestor; IDA direct assay; IEA electronic annotation

Genes annotated directly (2):
- ADK1 (adenylate kinase ADK1): involved in, IDA PMID:2848829; IEA; IBA
- ADK2 (adenylate kinase ADK2): involved in, IEA

GO term: ADP biosynthetic process
The chemical reactions and pathways resulting in the formation of ADP, adenosine 5'-diphosphate.
Identifier: GO:0006172
Synonyms: ADP anabolism; ADP biosynthesis; ADP formation; ADP synthesis
Parent terms: is a purine ribonucleotide biosynthetic process; is a purine ribonucleoside diphosphate biosynthetic process; is a ADP metabolic process
